CNTNAP5 (Homo sapiens): relations recorded in MSigDB transcription factor motif sets

CNTNAP5 has its expression controlled by HOXA9; ITGAL; MAZ; MEIS1; POU1F1; REPIN1.